Organism: Homo sapiens
Source: Harmonizome dataset GeneRIF Biological Term Annotations
Set type: biological term
Association: gene-biological term associations from literature-supported statements describing functions of genes
Measurement: association by literature curation

Genes (2):
CA4, RS1

Set: dorzolamide
5,6-Dihydro-4H-thieno[2,3-b]thiopyran-2-sulfonamide 7,7-dioxide in which hydrogens at the 4 and 6 positions are substituted by ethylamino and methyl groups, respectively (4S, trans-configuration). A carbonic anhydrase inhibitor, it is used as the hydrochloride in ophthalmic solutions to lower increased intraocular pressure in the treatment of open-angle glaucoma and ocular hypertension. (Chemical Entities of Biological Interest Ontology, CHEBI_4702)
